microRNA set: regulation of axonogenesis (GO:0050770)
Species: Rattus norvegicus
Database: miEAA, GO Annotations indirect mature

microRNAs (14):
rno-miR-223-3p rno-miR-378a-5p rno-miR-382-5p rno-let-7d-3p rno-let-7c-5p rno-miR-185-5p rno-miR-92a-3p rno-let-7a-5p rno-let-7i-5p rno-miR-93-5p rno-let-7b-5p rno-miR-129-5p rno-miR-138-5p rno-miR-320-3p
